# NCIH1435 LUNG TenPx15

Organism: Homo sapiens
Source: Enrichr library CCLE Proteomics 2020
Set type: proteins with high abundance in a cell line or tissue by mass spectrometry
Resource: https://portals.broadinstitute.org/ccle

Genes (678):
OSBPL11, MAP3K6, PTPN11, OSBP2, AP1M2, GALM, CTPS2, AGR3, RALB, TCHH, ARHGAP28, SCRN2, GPN1, KLK8, TMCO1, ATG4B, RGL2, CCT5, ENPP1, CDHR5, RCAN3, KATNBL1, PDXDC1, CLNS1A, PA2G4,
CHORDC1, TMPRSS11E, SLC39A11, NRDC, VCPIP1, ABRAXAS2, ABCG2, FBXW4, USP47, EXOC6, MLLT11, ZCCHC3, CERS6, MARK2, F8A1, HSPA2, TCHP, KRABD3, DCTN3, ODC1, FAM110C, OARD1, DCTN2, PEX1, GRAP,
PSMB7, TIE1, PXMP2, TEP1, GBF1, CSGALNACT1, SRP68, RASSF6, USO1, SH3BP1, CIT, HDAC4, VPS13C, TMCO4, DCLK3, TMEM68, DGAT1, AAMDC, SLC35A1, CENPP, MSX1, MINDY1, DIP2B, ZZEF1, CCT8,
CDX2, ALG8, PHLDB3, SLC27A6, SUGT1, REEP6, COPS5, CTNNBIP1, C8orf33, SPINK1, UBXN2B, CAB39L, DHRS13, PRADC1, ACOT11, TRIM3, TUBG2, DNAJA4, PHKA1, GNB1L, ACSL5, VTI1A, RAD51, NKD1, BMP7,
COX15, C10orf88, PLXND1, FERMT1, JRK, BRI3BP, USP25, ADSS1, CMTM4, PLIN2, YDJC, ALAD, MACC1, PON1, ABCA5, MINDY2, SIRT7, GNPDA2, ENTPD8, AUP1, GOLGA3, VPS25, TREM1, SLAMF6, RTKN,
TMEM54, TUBG1, RNFT2, KLC4, SLC44A4, ZCCHC4, PITPNB, MAEA, ELOVL1, SHF, RHPN1, SULT1A3, HECTD3, SYT7, KLK5, CDR2L, EIF3H, COG8, DGCR6L, FCSK, AGPAT3, LYPLA1, CRYBG2, ZBED1, CEBPE,
NAPRT, CELSR3, SCAMP2, SFXN3, PRMT5, UMPS, ABTB3, LCOR, PRIM1, FAF1, RABGAP1, SRP72, ASPNAT, SYAP1, EDAR, RHOD, EXOC3, GRID2IP, ABCC2, CSDE1, PRKAA1, ENOPH1, SLC22A3, KALRN, SPHK1,
MAPKAPK5, GGCT, KIF13B, TSN, ARMH3, H1-2, CASTOR1, PPP5C, E2F8, EML4, BBS7, RAP1GAP, ANKS4B, COG4, NKD2, DCK, SHPRH, COMT, CIAO1, TMEM38B, NFE2L3, NBEAL1, TUBGCP3, EXOC2, HSPA6,
STX11, SLC35E2B, PIK3C2B, ROCK2, PTPMT1, PDGFA, RRM1, LY75, CEP104, SLC67A1, SLCO3A1, PSMB2, PDE8A, SH3GLB2, TRAF7, CDC45, NOTUM, TMEM102, EPS8L3, CCDC106, ATAD3C, PANK4, TRDMT1, PSG8, GLYCTK,
GSR, PEX6, ANO6, ARHGDIA, DISP2, NT5C2, FLT3, PFDN4, TCN2, CRKL, EEF1E1, IL37, CALML4, TMEM101, GRM5, CERK, MAP3K5, AMPD2, CYP4F22, CCT2, SULT2B1, GDI2, ARFIP2, ATG5, RHOC,
PLEKHN1, CHKB, KANSL1L, SCYL2, CDS1, PFKFB2, PEX12, TMEM41B, SAR1B, STAP2, OPLAH, BOP, ADCK5, UBE2O, ACTR3, NGEF, DENND2D, AGL, CCT4, TOP3B, MOB3C, SNX4, C9orf40, FGD1, AXIN2,
DOCK9, SAMTOR, TOP1MT, DNAJC21, XPNPEP1, FCHO1, KDM7A, GALK1, DENND2A, HOXA13, HDAC8, ZNF544, COX18, TMEM126B, FRMD3, PAFAH2, VWA5B2, PTPN21, VIL1, PMM1, RPL8, FHIP1B, MT-ATP8, ACTR1B, MBOAT1,
TBCE, GAB2, BAG2, APOO, JMJD7, IRAK4, SLC2A8, CUTC, TRIP13, CDAN1, WWC3, ZBTB41, ESPN, TBC1D4, GPD1, ARHGAP12, APCDD1, RNPEPL1, SERPINA2, ICA1, RIMOC1, BUB1B, MYCBP2, ACTR1A, KIF21A,
NQO1, LRRC57, AGAP3, TUBGCP2, LTN1, CLK4, HYCC2, BCAS1, ERCC5, SLC39A4, SOWAHC, GFUS, ADH6, SEPTIN11, SH3GLB1, SRP14, ADCK2, CAPG, SLC2A1, PON3, MAF, AGAP1, SEPSECS, PITHD1, PLEKHA1,
COQ4, YTHDF3, DGKQ, FBXL17, NAA25, ATL2, UPF3A, ZNF587B, FN3K, FLT4, HIVEP1, MMS19, RPL5, RUFY3, LMO7, COG5, TRERF1, LZTS3, MAN1A1, PTGR1, BCL2L15, AOC1, DEF6, MCC, CLYBL,
APOBEC3D, ATG2A, RICTOR, DIAPH2, PRPS2, CDK16, KIT, UBA6, TET3, OSBP, USP35, SASS6, SOWAHB, ZDBF2, NADK, RAB3IP, SMARCA1, WDR77, SHMT1, TENT5C, GNL1, FASN, UBR1, STN1, SCD,
TMEM120A, SEMA4G, AKTIP, ARMC8, DPH5, CD2AP, SERPINB9, RAB14, DUSP6, KCNQ1, NT5C, CCT6A, CARD14, NARS2, VSIG10L, NHLRC2, ATP6V0A4, DIAPH3, ARFGAP2, QTGAL, PLA2G4A, CRYM, DNM1, KIAA0232, ATE1,
DHX32, SNX7, CCDC25, C17orf75, NR4A3, LMBRD2, UBE2V2, CDHR2, MILR1, ADD1, ARHGAP1, ALOX5, PSMD10, DCTN4, ABHD5, TEPSIN, RIPK3, PPM1H, JMJD4, UGDH, PPP1R14A, MAGEA9, TCP1, CTC1, GAPVD1,
PFKL, MYO1A, MAP3K2, PLEKHG4, PLA2G4F, ARHGEF38, MAPK3, EIF5, RAB2A, GPA33, CHUK, PFKM, ARF3, BLOC1S6, ELANE, SIGLEC6, AACS, MZT2A, SCYL3, PACSIN3, PTGR2, POLL, UBE3A, EXOC4, TMX2,
RAPGEF4, HMCES, ATIC, PRKACB, TMEM126A, SYTL5, AP1G1, COG7, BTBD8, MCMBP, COA8, KCTD14, CYP4F11, GCLC, PEX11A, SEC23IP, YWHAZ, WDFY3, SHTN1, TRMT2A, ST6GALNAC1, MTMR12, SARS1, MAGEB2, SLC25A28,
EIF3E, NOSTRIN, GCNT3, ATG9B, DVL1, UBR4, RAB2B, PUSL1, CGA, KARS1, DRG1, SLC25A16, PAIP1, SFT2D3, AS3MT, CAPS, PRKAG1, USP9X, MAGEA3, SNF8, ARHGEF16, INPP4B, CHL1, ICE2, PHETA1,
CRABP2, DCTN1, PAICS, AFMID, SLC25A1, GGH, IREB2, ABTB2, PEX26, EXOC8, MARS1, PFKP, CCT3, STRIP1, KIAA2013, PCYT2, SP6, ANKRD16, MYO1E, NUDT14, HIKESHI, ABCF1, FBXO21, SGK3, NDST2,
FHIP2A, RAB30, GSDMD, MYO15B, GPAT3, PALM3, VPS36, HACL2, EIF3A, CCT7, SPAG1, IPO4, ZNF331, HSPA1L, OBI1, TMEM176B, FAM171B, CYP4F3, OTULIN, TEX11, COG1, STK3, CNOT6L, MAPRE2, FBXO4,
MAP4K2, TIGD5, VARS1, NHSL1, TBC1D22B, HSPA1A, GLTPD2, ATAD3A, MYO7B, CYP27A1, ALDH1A1, GRK2, PIR, FN3KRP, NECAP1, EIF3C, ANKRD22, HDAC10, EPB41L4B, WFS1, EXOC5, DCAF11, PSG1, HSD11B2, CYFIP1,
GLRX3, IL33, EXOC1, ZNF624, CA13, KCTD21, ARHGEF4, NET1, GLCE, NR0B1, NSFL1C, PRKAB1, PRKAA2, SNAP29, TBCD, GYG2, CT45A1, CT45A5, GOT1, PNPLA2, PPAT, USP6NL, AVL9, ANKRD17, MAPK1,
TWF1, HTT, CFAP298, ITIH5, ACTR10, STXBP5L, MIF4GD, ACBD3, MTMR3, FBXW2, SLC25A35, CHN2, ARPC1B, SEPTIN5, PSMA7, TTC39A, GSS, VPS33B, EIF4G2, CHPT1, ABCB6, MTM1, IFFO2, ZSCAN20, DNM3,
ADD3, BCDIN3D, RSF1, PRPSAP1, EIF2B1, ASL, PDGFD, ARHGAP27, SOCS6, XAGE2, SPRYD3, ZNF821, FA2H, MAGI3, SRXN1, BLOC1S4, PSMB5, NUDT16, HOXB8, EFNB2, PPP2R5E, AKAP13, RRM2, AMT, POR,
PAK6, EIF3K, TM9SF3
